GO term: aerobic respiration
Species: Dictyostelium discoideum
Database: Gene Ontology annotations
Description: The enzymatic release of energy from inorganic and organic compounds (especially carbohydrates and fats) which requires oxygen as the terminal electron acceptor.
Identifier: GO:0009060
Parent terms: is a cellular respiration
Child terms with annotated genes: pyruvate decarboxylation to acetyl-CoA (4); glycolytic process (13); tricarboxylic acid cycle (24); oxidative phosphorylation (35); aerobic electron transport chain (26)
Aspect: biological process
Evidence codes: IBA biological aspect of ancestor; IEA electronic annotation; ISS sequence or structural similarity

Genes annotated directly (3):
- coq5 (ubiE/COQ5 methyltransferase family protein): acts upstream of or within, ISS
- cox1/2: involved in, IEA; IBA
- cox11 (cytochrome c oxidase assembly protein): acts upstream of or within, ISS

Genes annotated directly: involved in, IBA (4):
- nad4
- sdhB (complex II, iron-sulfur protein subunit)
- nad1
- ndufs7 (NADH dehydrogenase Fe-S protein 7)

Further genes annotated to more specific terms (69):
gltA, pdhA, pdhX, cox3, mdhA, cxeA, sdhA, pgkA, fba, cshA, cytB, fumH, DDB_G0284693, cxgS, gpi, DDB_G0293946, DDB_G0267552, aco2, idhC, ogdh, pdhB, nad5, DDB_G0275311, cyc1, enoB,
ucr, scsB, DDB_G0284799, gpdA, DDB_G0280831, tpiA, DDB_G0285021, cytC, DDB_G0287281, idhA, uqcrh, DDB_G0287723, atp5e, atp5O, enoA, nad4L, idhM, DDB_G0281523, odhB, DDB_G0283669, nad11, glk, scsC, atp5b, mdhB,
scsA, pyk, sdhC, idhB, cxgE, pfkA, dgk, mdhC, cxfA, nad7, ndufv2, gpmA, pdhC, ndufs8, uqcrb, roco4, uqcrq, ndufv1, sdhD
